# [acyl-carrier-protein] S-malonyltransferase activity

Organism: Escherichia coli K-12
Source: Gene Ontology annotations
Aspect: molecular function
Evidence codes: IBA biological aspect of ancestor; IDA direct assay; IEA electronic annotation

Catalysis of the reaction: malonyl-CoA + [acyl-carrier protein] = CoA + malonyl-[acyl-carrier protein].

Genes annotated directly (1):
- fabD: enables, IDA PMID:12842120; IDA PMID:1314802; IEA; IBA

Identifier: GO:0004314
Synonyms: [acyl-carrier protein] S-malonyltransferase activity; ACP S-malonyltransferase activity
Parent terms: is a S-malonyltransferase activity
